Jund (jun D proto-oncogene, AP-1 transcription factor subunit) (part 6 of 6)
Mus musculus, UniBind robust binding sites

Method: ChIP-seq peaks with a well-placed motif match, within 1000 bases of a transcription start site; from most of the collection's experiments

Genes with a site, most supported first, continued:
ENSMUSG00000083769, Btbd17, Rab37, Hid1, Nt5c, ENSMUSG00000081376, Itgb4, Galk1, Fbf1, Foxj1, Prpsap1, Mxra7, Jmjd6, Mettl23, ENSMUSG00000054418, ENSMUSG00000085434, Cep295nl, Timp2, Lgals3bp, Enpp7, Card14, Sgsh, Slc26a11, Mir1932, Nptx1,
Gm11762, Gm11761, Cep131, ENSMUSG00000043993, Bahcc1, Nploc4, Npb, Sirt7, Mir6936, Rac3, Gps1, Rfng, Dus1l, Cd7, Sectm1b, Gm11792, Foxk2, Dtnbos, Dnmt3a, Adcy3, ENSMUSG00000112829, ENSMUSG00000111916, Gm48075, Gm46323, 9530020I12Rik,
Smc6, Gen1, Cyria, Platr19, Gm48606, Gm48605, Gm48291, Cimip5, Gm48290, Hpcal1, Gm48516, Gm20535, Cys1, Mboat2, 2900060N12Rik, Rps7, Tmem18, Gm32443, Gm25913, Prkar2b, Gm47948, Gm18025, Gm24429, Tspan13, ENSMUSG00000105215,
ENSMUSG00000113941, Gm18939, Gm47954, ENSMUSG00000077613, Nova1, Gm34304, Ap4s1, Hectd1, Arhgap5, Akap6, Npas3, 1700104L18Rik, Gm40884, ENSMUSG00000095590, Psma6, Klhdc1, ENSMUSG00000095776, Gm46355, ENSMUSG00000113707, Dact1, Gpr135, Jkamp, L3hypdh, Dhrs7, Six4,
Cdc50b, Gm48823, Gm11042, ENSMUSG00000113031, ENSMUSG00000073000, ENSMUSG00000112551, Plekhh1, Ttc9, Pcnx1, Dcaf4, Gm29361, ENSMUSG00000113881, Pnma1, Ptgr2, Rps6kl1, Mlh3, Cipc, Gm6566, Pramel51, Cep128, Flrt2, Gm48015, ENSMUSG00000111885, Gm47415, Gm47567,
Ttc8, Gm47207, Gm48147, Gm40557, Gm36756, Prima1, Otub2, Ifi27l2b, Serpina3a, Serpina3h, Gm24334, Dicer1, ENSMUSG00000091762, Gm16085, Gm15208, Bcl11b, Yy1, Gm34220, Slc25a29, Mir345, Rcor1, ENSMUSG00000114110, Ppp1r13b, ENSMUSG00000113926, ENSMUSG00000113088,
Pld4, Gm47474, Brf1, Crip2, Tedc1, Ighv14-3, Ighv6-2, Ighv15-1, ENSMUSG00000094694, ENSMUSG00000102888, Ighv1-12, Gm37511, Ighv8-9, ENSMUSG00000106325, Ighv1-69, ENSMUSG00000096074, Ighv8-13, Ighv1-76, Ighv1-78, Gm5034, Ighv1-84, Gm5441, Dnah11, Calml3, ENSMUSG00000114091,
Dip2c, Zmynd11, ENSMUSG00000088609, Chrm3, Gm18262, Gpr137b, B3galnt2, Gm47884, AW209491, Gm48444, Yae1d1, ENSMUSG00000085331, H1f5, H4c17, ENSMUSG00000105256, H2bc12, H2ac12, ENSMUSG00000104608, H4c6, ENSMUSG00000088030, H2ac4, H3c2, ENSMUSG00000106203, Gm11343, Gm23340,
Acot13, Tdp2, Gm11351, ENSMUSG00000056257, A530084C06Rik, D930007J09Rik, Slc22a23, Gm6129, Pxdc1, Gm15908, Gm48694, Gm48706, F13a1, Ly86, Gm47732, ENSMUSG00000114828, Snrnp48, Gm47039, Elovl2, Rps17-ps1, ENSMUSG00000114247, Gm26877, ENSMUSG00000092835, Gm15809, Mcur1,
ENSMUSG00000113553, ENSMUSG00000113987, Kif13a, Rnf144b, ENSMUSG00000114810, A330048O09Rik, Aspn, LOC139441153, Gm37872, Syk, Auh, Hrh2, Thoc3, ENSMUSG00000080454, Rab24, Rgs14, F12, Prr7, Gm15911, Ddx46, Macroh2a1, Gm25148, Slc25a48, Gm48357, Mir6369,
Gm47918, Gm35333, Gm49393, Zfp759, Zfp455, Med10, Gm4052, Sdha, Ccdc127, Zfp825, Gm49763, Gm8288, Gm49223, Hapln1, Ssbp2, Gm47075, Sv2c, ENSMUSG00000100475, Poc5, Gm48579, Gm48070, 2310005E17Rik, Cenph, Ccnb1, Gm47533,
ENSMUSG00000104214, ENSMUSG00000047643, Ppwd1, Cenpk, ENSMUSG00000084860, ENSMUSG00000114519, Gapt, Gm48533, Setd9-ps, ENSMUSG00000086092, ENSMUSG00000114361, ENSMUSG00000114656, Mcidas, Gpx8, Cspg4b, Arl15, Fst, Gm17509, Fgf10, Paip1, Gm48265, 1700074H08Rik, Tcstv6a, ENSMUSG00000114375, Flnb,
Pxk, Acox2, Gm48595, Ptprg, ENSMUSG00000114476, Gm6773, Gm21738, Kcnk5, Polr3a, Il17rd, Gm25697, Lrtm1, Stimate, Glt8d1, Spcs1, ENSMUSG00000077797, Gm24916, Gnl3, Nt5dc2, ENSMUSG00000057606, Galnt15, ENSMUSG00000115745, A630023A22Rik, Mmrn2, Bmpr1a,
Gm49080, ENSMUSG00000089901, Ear-ps10, Ero1a, Gm15221, Mir378c, Gm10371, Gm49132, Gm6498, Naa30, Tlr11, Mettl17, Gm43766, Trav4-4-dv10, Trav3-4, Traj57, Traj56, Traj52, Traj38, Traj37, Traj36, Traj34, Traj33, Traj32, Traj15,
Traj14, Traj13, Traj12, Or6e1, Gm3945, 4931414P19Rik, Slc7a8, Ppp1r3e, Thtpa, Pck2, Psme1, ENSMUSG00000114820, Il17d, Sap18, Mir3077, Zdhhc20, Fgf9, Shisa2, Gm27010, ENSMUSG00000097997, ENSMUSG00000098626, Rnaseh2b, Fam124a, Serpine3, Mir6541,
Prss52, 4930471C04Rik, Hmbox1, Fzd3, Gm48449, Chrna2, ENSMUSG00000057913, Gm38409, ENSMUSG00000114833, Mir6950, ENSMUSG00000114316, Rhobtb2, Xpo7, ENSMUSG00000115092, Dnajc15, ENSMUSG00000115450, ENSMUSG00000093684, Cnmd, Gm25886, Dach1, Gm41230, Klf12, Slain1, ENSMUSG00000093192, Obi1,
Gm48937, 4930449E01Rik, Slitrk6, ENSMUSG00000088802, Mir18, Mir17, Mir17hg, Mir6391, AA536875, ENSMUSG00000087921, Gdnf, Gm17044, Rai14, 4930556M19Rik, C1qtnf3, Gm24844, Gm49240, Cdh18, ENSMUSG00000115204, Mir7212, Ropn1l, Gm49208, Sema5a, Snhg18, Gm32618,
ENSMUSG00000088062, 9430069I07Rik, Stk3, BC048602, Cox6c, Gm10384, ENSMUSG00000080408, Gm41307, ENSMUSG00000115587, Gm16291, Gm49253, Gm33301, ENSMUSG00000097232, Sybu, Rad21, ENSMUSG00000115137, Mir28c, ENSMUSG00000115477, Deptor, Gm49257, Sntb1, Sack1a, Gm49498, Gm41336, Gm25628,
ENSMUSG00000115752, Gm17035, Gm24787, 4933427E11Rik, Jrk, ENSMUSG00000101132, Gm37042, Rhpn1, Mroh6, Pycr3, Zfp623, Smpd5, Cyc1, Catsperq, Tonsl, Commd5, Mb, Apol9a, Apol7e, ENSMUSG00000097057, Kctd17, Tmprss6, C1qtnf6, Gm49490, Gm36738,
Mfng, Nol12, Mir6956, H1f0, Gm49544, Kdelr3, Gm16575, Nptxr, Gm49412, Grap2, A430088P11Rik, Adsl, Sgsm3, Ep300, ENSMUSG00000103520, Zc3h7b, Polr3h, Pmm1, ENSMUSG00000116157, Cenpm, Gm29019, Arfgap3, Rtl6, Nup50, ENSMUSG00000093394,
C230037L18Rik, Shank3, ENSMUSG00000078847, Arid2, ENSMUSG00000087397, Col2a1, Asb8, Zfp641, Or8s16, Cacnb3, Gm49442, ENSMUSG00000116223, Spats2, Prpf40b, Fmnl3, Dip2b, ENSMUSG00000084688, Letmd1, ENSMUSG00000097827, Csrnp2, AU021063, Krt80, Mir1941, ENSMUSG00000088286, Gm49509,
Nlrc3, Adcy9, Tfap4, Nmral1, ENSMUSG00000095347, Abat, Usp7, Rpl39l, ENSMUSG00000087384, Prm1, Tnfrsf17, ENSMUSG00000085732, ENSMUSG00000115936, Cpped1, Gm33155, A930007A09Rik, Rrn3, Gm18334, Spidr, Top3b, Gm49595, Ppil2, 2610318N02Rik, Mir130b, Mir301b,
ENSMUSG00000096434, ENSMUSG00000116777, Dgcr2, Gm20518, Arvcf, Gnb1l, Rtl10, Eif4g1, Clcn2, Chrd, Gm22741, Gm16863, Magef1, Igf2bp2, 9230117E06Rik, ENSMUSG00000084439, Atp13a4, Gm49636, 9030404E10Rik, Hes1, Lsg1, Gm24879, Gm49705, Rnf168, ENSMUSG00000116957,
Lrch3, Iqcg, Rpl35a, Zfp148, 1700007L15Rik, ENSMUSG00000116840, Stfa3, Stxbp5l, Gsk3b, Maats1os, Cfap91, Adprh, Igsf11, Rmp64, Gm15640, Dppa2, Mir6363, Gm22459, Tomm70a, Gm37458, Cpox, Or5k1b, Or5k8, Crybg3, 4930453N24Rik,
Gm49631, Chmp2b, Robo1, 4930500H12Rik, Usp25, Mir99ahg, Gm5675, Rwdd2b, Gm49696, Urb1, Gm49727, Cfap298, ENSMUSG00000116607, ENSMUSG00000116964, Gm49961, ENSMUSG00000116589, Vps26c, Gm41505, Gm31641, Cldn20, Gm41517, Arid1b, Gm26595, Dynlt1a, Sytl3,
Tagap1, Gm6553, 1700010I14Rik, 6530411M01Rik, Gm34684, Acat2, ENSMUSG00000116851, Gm7177, 4933401D09Rik, Zfp960, Zfp160, Zfp54, Zfp229, Zfp820, Zfp995, Zfp947, Gm7072, Zfp13, Gm7912, Mmp25, Bicdl2, Cldn9, Pdpk1, Ccnf, Eci1,
Syngr3, Noxo1, Gfer, Ndufb10, Rpl3l, Mapk8ip3, Tmem204, ENSMUSG00000117577, Sox8, Cerox1, Msln, Haghl, Ccdc78, Metrn, Gm50367, Gm16278, 1700022N22Rik, Decr2, Rgs11, Luc7l, Gm17382, Bak1, Gm49897, Gm49874, Clps,
Mapk13, Pxt1, Gm49868, Gm16195, Gm50226, ENSMUSG00000103207, Dnah8, Abcg1, Ephx3, Akap8, Pglyrp2, Zfp870, Zfp101, Zfp414, Zbtb22, B3galt4, Gm50335, Prrt1, Atf6b, Vwa7, Msh5, Ly6g5b, Ltb, Mir6973a, Tnf,
Mir6975, Gm25128, 2300002M23Rik, Sfta2, Ier3, Tubb5, ENSMUSG00000087443, H2-T5, Gm20478, H2-T3, H2-M10.5-ps1, Trim15, H2-M6-ps, ENSMUSG00000118642, Crisp1, Gm6771, Slc25a27, Cyp39a1, ENSMUSG00000073394, Aars2, 4930542M03Rik, Zfp318, Srf, Trerf1, Trem4,
Treml1, Rftn1, Dazl, Gm5094, Mpnd, Mir7b, A230051N06Rik, Ndufa11, Vmac, Nrtn, Tnfsf9, Gm17228, ENSMUSG00000093051, Gm49862, Ddx11, Epb41l3, Gm16519, Clip4, Galnt14, Ehd3, Gm18068, Gm31328, Yipf4, ENSMUSG00000117648, Gm50034,
Vit, Gm49984, Gm22215, Rpl21-ps7, Kcng3, Mta3, Plekhh2, Six2, ENSMUSG00000087710, Gm15978, Foxn2, ENSMUSG00000117566, Nrxn1, ENSMUSG00000105064, Gm49997, Vmn1r-ps152, ENSMUSG00000117395, Lyzl1, ENSMUSG00000073647, Jcad, Gm26682, ENSMUSG00000117505, Gm50079, Rock1, Greb1l,
Cables1, ENSMUSG00000097440, Gprasp3, Riok3, Gm49970, Trappc8, Zfp35, Gm18085, Gm7701, Fhod3, ENSMUSG00000054745, Tpgs2, AW554918, Gm26658, Ercc3, Gypc, Stard4, Cdc23, Cdc25c, ENSMUSG00000097755, Gm50145, Snora74a, ENSMUSG00000104863, C330008A17Rik, Nrg2,
Zmat2, Pcdhgc3, BC037039, Ndfip1, ENSMUSG00000099111, ENSMUSG00000099157, ENSMUSG00000083766, Pou4f3, Gpr151, Mcc, A930012L18Rik, Gm4840, Ticam2, Hsd17b4, 1700034E13Rik, 9330117O12Rik, Gm50385, Gm50283, Ctxn3, Mir6983, ENSMUSG00000093026, Mir378a, Gm46637, Lncbate10, Piezo2,
Gm50104, St8sia3os, Gm46618, Gm50462, Gm50118, 4930546C10Rik, ENSMUSG00000110211, Gm18963, Gm50126, Mbd1, ENSMUSG00000094153, ENSMUSG00000118164, Zbtb7c, ENSMUSG00000087838, 4931439C15Rik, Gm23895, Rbfa, ENSMUSG00000118012, Gm52988, Gm50404, Dok6, Gm50434, Lrp5, Gm2141, Unc93b1,
Aldh3b3, ENSMUSG00000024869, Nudt8, 4833408A19Rik, Gstp2, Coro1b, Rhod, Bbs1, B4gat1, Gm50388, LOC132660285, Gm50208, Ccdc85b, ENSMUSG00000117966, Snx32, Ehbp1l1, Gm16538, Dpf2, Gm42067, Batf2, Cdc42bpg, Catsperz, Kcnk4, Macrod1, Gm24453,
Gm24452, Gm22744, Gm22680, Zbtb3, Mta2, Scgb1a1, Gm36913, Fads1, Mir6993, 4930524O05Rik, Cd6, Gm38275, Oosp1, Mir6994, Gm22272, Gm45116, Gnaq, Vps13a, ENSMUSG00000046388, Foxb2, Rfk, Pcsk5, Gm22880, Carnmt1, Gm50130,
ENSMUSG00000118273, Gm16216, Pip5k1bos, 4931403E22Rik, Slc1a1, ENSMUSG00000068466, Rln1, Uhrf2, Rpl31-ps20, Cstf2t, Prkg1, Rpl9-ps6, ENSMUSG00000117664, Ankrd22, ENSMUSG00000076300, Gm50257, Ifit2, A830019P07Rik, Gm32081, ENSMUSG00000087783, Ppp1r3c, A330032B11Rik, Ffar4, Rbp4, Hells,
ENSMUSG00000118354, Entpd7, Gm50334, Pax2, Lzts2, ENSMUSG00000117848, Gm50431, Pcgf6, Cfap43, Cfap58, Gm30381, Smc3, Gm50402, Gm16299, Adra2a, Gucy2g, Fhip2a, B230217O12Rik, Emx2, Emx2os, ENSMUSG00000053117, ENSMUSG00000117790, Nmt2, Gm13184, Upf2,
1700061F12Rik, Gm13219, Gata3, Itih5, Prkcq, Gm36932, Gm13291, ENSMUSG00000103321, Ankrd16, Fbh1, Mindy3, Cubn, St8sia6, Gm13320, Mir511, Malrd1, ENSMUSG00000086340, Msrb2, Gad2, Abi1, ENSMUSG00000081648, Hnmt, Il36a, ENSMUSG00000082307, Ehmt1,
Zmynd19, Rnf208, Lrrc26, Edf1, Ajm1, ENSMUSG00000086779, Pmpca, Entr1, Dipk1b, Sardh, Gfi1b, Gm13385, Gle1, Sptan1, Endog, Spout1, Nup188, Dolk, Gm32316, Fubp3, Prdm12, ENSMUSG00000085224, Fibcd1, Gm13442, ENSMUSG00000090157,
ENSMUSG00000050592, Prrc2b, Cdk9, ENSMUSG00000085087, ENSMUSG00000085463, ENSMUSG00000083233, ENSMUSG00000081496, Or5c1, Zbtb6, Gm44063, Strbp, Gm13584, Gm44062, Wdr38, ENSMUSG00000085755, Golga1, Epc2, 1700057H21Rik, Gm13491, Rif1, Gm13535, Gm13531, Ermn, Gm13546, ENSMUSG00000088340,
Dpp4, Gcg, Fap, Ifih1, Gca, Gm13590, Fign, Grb14, Cobll1, ENSMUSG00000086881, Gm37747, Ubr3, Cybrd1, Dlx1, Dlx1as, Itga6, Ola1, Gm13708, Chn1, Lnpk, ENSMUSG00000087205, Gm14426, Gm13938, ENSMUSG00000081611, Gm13727,
Ube2e3, Gm37004, ENSMUSG00000064193, Gm52948, Slc43a3, Or4c119, Or4c35, Acp2, ENSMUSG00000086206, Mir7000, 4631405J19Rik, Mir7001, Gm27027, Mir129-2, Mir129b, Gm13866, Slc1a2, Apip, Pdhx, Ehf, Gm13996, Caprin1, ENSMUSG00000076234, Gm13875, Gm13876,
Cd59b, Cd59a, Tcp11l1, BB218582, Gm23749, Gm13916, Gm13914, Mettl15, Bdnf, Ccdc34, Lpcat4, Nop10, G630016G05Rik, ENSMUSG00000086328, Mir674, Gm13985, Bub1b, Ccdc9b, Knstrn, Bahd1, Chst14, Rhov, Oip5os1, Rtf1, Pla2g4f,
Tmem87a, Ganc, Stard9, Ubr1, Tubgcp4, Zscan29, Map1a, Gm14978, Wdr76, Mfap1a, Duoxa2, Duox2, ENSMUSG00000085797, Blvra, Adra2b, Gm14011, AI847159, ENSMUSG00000077004, Atrn, ENSMUSG00000085566, Mir103-2, ENSMUSG00000086831, 5330413P13Rik, Lamr1-ps1, Slc23a2,
Gm14051, Jag1, ENSMUSG00000085504, Btbd3, Ism1, ENSMUSG00000085071, ENSMUSG00000074763, Kif16bos, Snrpb2, Otor, Banf2, Gm26165, Gm11688, Kat14, Pet117, Zfp133-ps, Polr3f, Dzank1, Smim26, Slc24a3, Gm14093, Kiz, Gm14116, Pax1, Gm38221,
Zfp937, Pygb, Gins1, Nsfl1c, Angpt4, Kif3b, Nol4l, Snta1, Actl10, a, Gdf5, Cep250, Tgif2, 5730471H19Rik, Gm14247, Ndrg3, Mtcl2, Samhd1, ENSMUSG00000084113, Snhg11, Gm25129, Gm24379, Adig, Arhgap40, Plcg1,
Zhx3, Gm29229, Mybl2, Pkig, Semg1, Dbndd2, ENSMUSG00000086179, ENSMUSG00000088226, Ncoa5, Gm14437, Slc13a3, Trp53rka, Ncoa3, Gm11464, Gm23201, ENSMUSG00000077698, B4galt5, Snai1, Pard6b, Atp9a, Gm25214, Zfp217, ENSMUSG00000085158, ENSMUSG00000085949, ENSMUSG00000087442,
Pmepa1, Pmepa1os, Ppp1r3d, Fam217b, Taf4, 4921531C22Rik, Rps21, Mir3091, Gm24892, Pcmtd2, Polr3k, 1110015O18Rik, Gm23592, C230057A21Rik, Gm6236, Fabp5, Myef2l, Zfand1, Sirpd, Sirpb1a, Sirpb1b, Sirpb1c, Gm5150, Gm42944, BC002189,
Cp, Hltf, Cpb1, ENSMUSG00000088115, Nceh1, Gm26040, Gm37098, ENSMUSG00000102574, ENSMUSG00000085702, Mecom, ENSMUSG00000065361, ENSMUSG00000102505, Zfp639, Gm37592, Fxr1, Gm43077, Dnajc19, Gm5148, Gm42753, Mgarp, Ndufc1, ENSMUSG00000104161, Foxo1, Gm30173, Smad9,
Mab21l1, Commd2, Ankub1, Pfn2, Serp1, Eif2a, ENSMUSG00000106553, Gpr171, Aadacl2, P2ry1, ENSMUSG00000102564, Slc33a1, Kcnab1, Ptx3, Shox2, Il12a, ENSMUSG00000102677, Gm35584, 1110032F04Rik, Gm17641, Gm25846, 4930589L23Rik, Pdgfc, Mnd1, ENSMUSG00000074513,
Gm25188, Insrr, Sh2d2a, Bcan, Gm19439, ENSMUSG00000078684, Fdps, ENSMUSG00000105204, Thbs3, Efna1, Efna3, Efna4, ENSMUSG00000097004, Jtb, Crtc2, Gatad2b, S100a13, S100a1, S100a16, Sprr2k, Smcp, Gm4202, Crct1, Tchhl1, Them4,
Tdrkh, ENSMUSG00000097515, Gm42463, Sema6c, Mindy1, C920021L13Rik, H3c14, Gm42743, H2bc18, ENSMUSG00000064796, Terc, Ankrd34a, Prkab2, ENSMUSG00000105245, Notch2, Hmgcs2, ENSMUSG00000053957, Gm12485, Gm43463, ENSMUSG00000106227, Ttf2, Cd101, Gm43244, Gm43062, Trim33,
Syt6, Rsbn1, Gm42699, ENSMUSG00000106063, Ppm1j, 4930564D02Rik, Gm43328, Rap1a, Ovgp1, Chil5, Dennd2d, Gm43071, ENSMUSG00000050179, Cyb561d1, Gm43099, Mybphl, Prmt6, Gm29151, Gm42893, Gm43191, Agl, Frrs1, Rwdd3, Gm43569, Gm43285,
Synpo2, Gm17225, Gm42514, Gm42972, 9830132P13Rik, Pitx2, Cfi, Pla2g12a, Gm43350, ENSMUSG00000104579, Gm42449, Hadh, Sgms2, ENSMUSG00000087877, Dkk2, Gm42880, Gm43192, Slc9b2, Nfkb1, Ppp3ca, Gm567, ENSMUSG00000105427, Gm43088, Gm43691, Adh4,
Adh5, Kyat3, Gm15540, Gm33651, Gm43616, Gm42704, ENSMUSG00000064960, Syde2, Ttll7, Gm37041, Ifi44, Nexn, Gm24494, Gm43527, 1810013D15Rik, Cth, Wls, Gm11797, Gm37386, Gm12920, Cfap418, ENSMUSG00000106355, Rad54b, Cibar1, Cngb3,
Cpne3, Coq3, Gm11916, Ankrd6, Ifnk, Rigi, ENSMUSG00000094959, ENSMUSG00000095871, Mir5123, Aqp3, Spmip6, Fam219aos, Tln1, Creb3, ENSMUSG00000092675, Fam221b, Tmem8b, Reck, Trmt10b, ENSMUSG00000085876, Hemgn, Nans, Gm568, Galnt12, Gm12434,
Tex10, Msantd3, Fktn, Tal2, Gm12507, D630039A03Rik, Lpar1, E130308A19Rik, Mup6, Wdr31, Pole3, 4933430I17Rik, Col27a1, Gm11751, Megf9, Gm11228, ENSMUSG00000082179, Nfib, Gm27046, Bnc2, Dennd4c, Slc24a2, Ifne, Mir31, Gm49890,
Ift74, Hook1, 9530080O11Rik, Nfia, Gm12706, Gm57839, Ak4, BB031773, Gm17662, Cyb5rl, Mrpl37, Yipf1, Glis1, ENSMUSG00000092723, Rab3b, Gm12830, Gm24045, Zswim5, Gm22980, Snord38a, Rps8, Slc6a9, Med8, Szt2, ENSMUSG00000086683,
Zfp691, AU022252, Guca2a, ENSMUSG00000088314, Zmpste24, Gm55994, Mycbp, 1700021L23Rik, Utp11, Gm12915, Gm12946, Zmym1, Gja4, Gm12968, Trim62, Ak2, Rnf19b, 1700086P04Rik, Tmem54, Fam167b, Ccdc28b, Tmem39b, 1700003M07Rik, Tinagl1, ENSMUSG00000084869,
ENSMUSG00000083368, Gmeb1, Snora44, Themis2, Gm13033, Fam76a, Mir7017, Sytl1, Wdtc1, Nudc, Sfn, Gm25270, ENSMUSG00000085009, Ubxn11, 1700021N21Rik, Rcan3, Grhl3, Ifnlr1, Cnr2, Fuca1, Pithd1, Hnrnpr, Ephb2, ENSMUSG00000080806, ENSMUSG00000089199,
Ece1, Hp1bp3, ENSMUSG00000078519, Cda, ENSMUSG00000083326, Pla2g5, Gm16287, ENSMUSG00000085395, Spen, Fhad1, Smarca5-ps, ENSMUSG00000082779, ENSMUSG00000094849, Zfp984, ENSMUSG00000078494, Pgd, Tmem201, Plekhg5, Espn, Mrpl20, Mxra8, Mxra8os, Ints11, Cptp, 9430015G10Rik,
Rnf223, Gm43017, ENSMUSG00000093159, Gm43728, Sri, Rundc3b, Abcb4, Speer1c, Gm17091, Speer1m, Gm42909, ENSMUSG00000089244, Gm43519, Speer4cos, Cdhr17, Lrrc17, Napepld, ENSMUSG00000088359, Gm43566, Asic3, Fastk, Asb10, 1700022A21Rik, Gm26648, Prkag2os1,
Gm19088, Actr3b, Paxip1, Rbm33, Rnf32, Selenoi, Cimip2c, Gm43808, Cad, Gm43659, Gm10463, ENSMUSG00000107078, Yes1, Spon2, Fgfr3, Gm43458, Slc75a1, Htra3, Tada2b, Cfap184, Gm40318, Evc2, 4930513D17Rik, Gm42552, Gm42555,
Gm36017, Gm43509, Gm43177, Sod3, Gm10441, Gm42482, Gm17977, Gm42565, Gm43769, 1700126H18Rik, ENSMUSG00000084544, Apbb2, Gm43698, Grxcr1, Commd8, Corin, Txk, 1700025M24Rik, Ociad2, ENSMUSG00000107272, Usp46, Snora26, Dancr, Gm43416, Fip1l1,
Gm42575, Chic2, Gm42666, Srp72, Mir5098, Igfbp7, ENSMUSG00000107232, Dck, ENSMUSG00000106863, Cxcl3, ENSMUSG00000088075, ENSMUSG00000094938, Cdkl2, U90926, Ppef2, Sdad1, Cxcl9, Stbd1, ENSMUSG00000094471, Fras1, Vamp9, Hpse, Gm42987, ENSMUSG00000106586, Mapk10,
Klhl8, Gbp11, Gm26692, ENSMUSG00000105421, Gfi1, ENSMUSG00000090030, Mtf2, Slc49a3, Zfp1007, Chfr, A630023P12Rik, Gm42489, ENSMUSG00000105376, Cryba4, Crybb3, Sgsm1, Aym1, Gm43335, Git2, Oasl2, Gm13832, Gcn1, Pebp1, Fbxw8, ENSMUSG00000082365,
Gm43274, 4930413E15Rik, Gm10390, Dtx1, Oas1b, Oas1g, Rpl6, Gm26205, Gm42917, Fam216a, Gpn3, Gm43360, ENSMUSG00000080836, Gm38102, Gm43409, Cfap251, Bcl7a, ENSMUSG00000087336, ENSMUSG00000104830, Zcchc8, Hip1r, Tctn2, Gm43752, Aacs, Glt1d1,
Stx2, Nupr2, Galnt17, Castor2, Gm15627, Gm43481, Gtf2i, Gtf2ird1, Gm42882, Abhd11os, Mlxipl, Nsun5, Gm16061, Hspb1, Dtx2, Sh2b2, Cldn15, Ufsp1, Mir8116, Ephb4, ENSMUSG00000106237, Agfg2, Ap4m1, Mcm7, Mblac1,
Lamtor4, Pvrig, Fam20c, Pdgfa, Ints1, Psmg3, Gm26938, Gm43704, ENSMUSG00000105633, ENSMUSG00000105845, Iqce, ENSMUSG00000093344, Ap5z1, ENSMUSG00000097559, Rac1, Gm15708, Mir7k, Flt3, Pan3, Gm43156, Alox5ap, Gm43152, Gm43150, Tex26, ENSMUSG00000107082,
Gm23641, Gm43690, ENSMUSG00000106692, Gm8675, Vmn2r18, Gm43129, ENSMUSG00000106734, Col1a2, Gm43921, Gmfg-ps, Gm20619, Sem1, C1galt1, Glcci1, ENSMUSG00000099244, Gm22267, Gpr37, ENSMUSG00000043340, Gm42547, Arf5, Garin1a, Ccdc136, ENSMUSG00000092956, Tspan33, Gm13717,
Tmem209, Ssmem1, Cpa4, ENSMUSG00000086854, ENSMUSG00000085321, ENSMUSG00000086922, Gm43800, Mkln1os, Gm43154, Exoc4, Gm1401, Gm13860, D630045J12Rik, Clec2l, Parp12, 4930599N23Rik, Trbv4, ENSMUSG00000102903, Trbv13-3, Trbv19, Trbv23, ENSMUSG00000104326, Trbj2-1, Trbd2, Trbj2-4,
Trbj2-5, Trbj2-6, Gm17472, Arhgef5, Gm44731, Gm44253, Pdia4, Zfp862-ps, AI854703, Gimap4, Gimap3, Tmem176a, Tmem176b, ENSMUSG00000107990, ENSMUSG00000107727, Igf2bp3, Fam221a, ENSMUSG00000090624, ENSMUSG00000108145, ENSMUSG00000098749, 5730596B20Rik, Chn2, ENSMUSG00000087670, Prr15, 9130019P16Rik,
Aqp1, Itprid1, Abcg2, Herc3, Ccser1, ENSMUSG00000097924, Ndnf, Vmn1r39, Gng12, ENSMUSG00000053442, Il23r, ENSMUSG00000104819, Igkv14-130, Igkv11-125, Igkv2-109, Igkv15-101, Igkv1-88, Igkv8-21, Thnsl2, Mir8112, Gm44130, Snord94, ENSMUSG00000107546, Gm44435, Gm45145,
Lbx2, Wbp1, Gm44287, ENSMUSG00000107926, Sfxn5, Pradc1, Gm43588, Nat8f4, Tgfa, C87436, A430078I02Rik, Asprv1, D6Ertd527e, Gm44414, Efcc1, Gm44210, ENSMUSG00000108010, Abtb1, Gm15612, Plxna1, Txnrd3, Vmn1r43, Vmn1r42, Iqsec1, Nup210,
Xpc, Lsm3, Gm45217, ENSMUSG00000108784, Gm45828, Gm43923, 4930511E03Rik, Suclg2, Nup50l, ENSMUSG00000094510, Gm20696, Eif4e3, 1700049E22Rik, Gm44108, Gxylt2, Ppp4r2, Setmar, Setd5, Gt(ROSA)26Sor, Tada3, Arpc4, Cidec, Gm43964, Sec13, Tsen2,
Cand2, Plxnd1, Gm44103, Alox5, Gm18485, Zfp422, Gm44154, Mir7043, ENSMUSG00000107434, 6820426E19Rik, Zfp637, ENSMUSG00000107791, Bms1, Slc6a12, M6pr, Rimklb, Slc2a3, Foxj2, Clec4a3, Clec4a4, Gm44132, C1rl, Mir141, Gm29008, Atn1,
Gm45234, Tpi1, Cd4, Lag3, Ptms, ENSMUSG00000055818, Pianp, Mir3098, ENSMUSG00000030337, Cd9, ENSMUSG00000101162, Gm10415, Gm29009, ENSMUSG00000107368, Tigar, Gm44190, Tulp3, Gm26770, Rhno1, ENSMUSG00000030363, Clec2h, BC035044, Clec2f, Gm16186, ENSMUSG00000098268,
Klrc3, Klrc1, Gm44828, Etv6, ENSMUSG00000108263, 4933406J09Rik, ENSMUSG00000107728, Borcs5, Gm44017, Gm19434, ENSMUSG00000088409, ENSMUSG00000071141, Atf7ip, Gm44140, Pde6h, Dera, Gm43925, Gm43958, Ldhb, Gm31108, Gm15687, ENSMUSG00000087852, ENSMUSG00000087204, ENSMUSG00000108161, Itpr2,
Fgfr1op2, Ints13, Resf1, Bicd1, AU018091, Gm5340, Oscar, Leng1, Gm15929, Gm15494, Garin5b, Il11, Isoc2b, Sbk2, Zfp580, ENSMUSG00000109080, Zfp582, Zfp78, Zim1, ENSMUSG00000098900, ENSMUSG00000110105, Vmn2r30, Rnf225, Trim28, Mzf1,
Dhx34, Zc3h4, Gm45509, Ap2s1, Hif3a, Ccdc61, Foxa3, ENSMUSG00000089636, Rtn2, ENSMUSG00000097266, A930016O22Rik, Mark4, Trappc6a, Bloc1s3, Zfp296, Nectin2, Rpl7a-ps8, Zfp112, Zfp111, Gm15465, Arhgef1, Grik5, Zfp526, Ceacam2, Gm29763,
Cyp2s1, Gm46015, Zfp60, Zfp974, Zfp850, Fbxo27, Gm10648, Catsperg1, Spint2, Zfp14, Tbcb, Polr2i, ENSMUSG00000093571, E130208F15Rik, Sdhaf1, Cox6b1, Fxyd1, ENSMUSG00000099536, Scgb1b1-ps, Uba2, ENSMUSG00000078380, ENSMUSG00000108737, Gm44836, ENSMUSG00000108332, Zfp939,
ENSMUSG00000046372, Siglecg, ENSMUSG00000108783, Gm45197, Klk1b16, Gm45122, 1700028J19Rik, 2410002F23Rik, Gm26247, Gm28496, Med25, ENSMUSG00000109198, Prmt1, Rcn3, Gm45669, Fcgrt, Snord32a, ENSMUSG00000065628, Snord35a, Snord34, Mir5121, Mir7055, Lin7b, ENSMUSG00000084519, Kcna7,
Kcnj14, Tmem143, Syngr4, Odad1, Gm45442, Abcc6, Saa3, Misfa, Gm32031, Mir7056, Mrgprx3-ps, E2f8, Prmt3, Gm45235, Rps12l1, ENSMUSG00000095292, ENSMUSG00000093170, Mir344, Mir344g, A330076H08Rik, Peg12, Pcsk6, Gm20684, Asb7, Lins1,
Fam169b, Gm44888, Gm44809, Gm44808, Rgma, A730056A06Rik, Akap13, Gm44695, Gm44694, ENSMUSG00000108788, Gm37608, Kif7, Gm44950, Gm44951, Idh2, Zscan2, Gm45718, Gm44899, Cpeb1, Mex3b, ENSMUSG00000109383, Gm44928, Fah, Gm44847, Gm45223,
Pcf11, Ddias, Prcp, Gm26862, Usp35, Kctd21, Ndufc2, Rsf1, Aamdc, Rsf1os1, ENSMUSG00000109149, Gm44975, Gm18959, Gm7067, P4ha3, Ppme1, C2cd3, Gm37716, Coa4, Fchsd2, Gm20476, Art2b, Stim1, Trim34a, Or52n20,
Apbb1, Trim3, Gm22504, Gvin1, ENSMUSG00000049740, Ovch2, Dennd2b, Ascl3, 1600010M07Rik, Irag1, Usp47, Gm15994, Pth, Gm45615, Calca, ENSMUSG00000030664, Gm32676, Itpripl2, Gm45236, Gm44550, Rexo5, Eri2, Ldaf1, 4930505K13Rik, Polr3e,
Scnn1g, Ndufab1, Gm44663, Nsmce1, Il4ra, Rabep2, Taok2, Kif22, Gm45110, 1700008J07Rik, Phkg2, Gm28198, Rusf1, Gm44647, Hmx2, Bub3, Gm44893, Abraxas2, Uros, Bccip, Mir1962, 9430038I01Rik, Utf1, Ifitm1, Tmem80,
B230206H07Rik, Cracr2b, Polr2l, Gm45416, Gm49369, Osbpl5, Shank2, Cttn, Ppfia1, LTO1, Bc1, Zfp358, Mcoln1, Cd209a, Gm44789, 3930402G23Rik, 9530052E02Rik, Col4a1, Col4a2, Tdrp, Erich1, ENSMUSG00000074461, Gm25763, Angpt2, Gm20786,
2610005L07Rik, Defb2, ENSMUSG00000106605, Gins4, Sfrp1, Htra4, Gm45343, Ddhd2, Gm17484, Lsm1, Bag4, ENSMUSG00000110222, ENSMUSG00000110345, Gm45303, LOC139432820, Gm45627, Gm8291, ENSMUSG00000097106, ENSMUSG00000109773, Ppp1r3b, Gm45469, Mfhas1, Trmt9b, AI429214, Gm5345,
Frg1, Gm45458, Snx25, Gm15634, Slc25a4, Gm45830, Wdr17, Hpgd, Hdnr, Hmgb2, Gm45360, ENSMUSG00000110419, Aadat, ENSMUSG00000109930, Ddx60, Gm45418, Cpe, ENSMUSG00000087266, Gm22018, Lzts1, ENSMUSG00000110514, Tm6sf2, Armc6, Sugp2, Klhl26,
Gm3336, Rab3a, Abhd8, Jak3, B3gnt3, Zfp882, Hsh2d, Cherp, Med26, Sin3b, ENSMUSG00000109873, Gm45286, ENSMUSG00000094594, Gm45435, Gm45430, Gab1, ENSMUSG00000109587, Pkn1, Brme1, Cc2d1a, Cacna1a, Gm50464, Gadd45gip1, Mast1, Rtbdn,
ENSMUSG00000106513, ENSMUSG00000098534, Gm10637, Brd7, Sall1, Gm6658, ENSMUSG00000090778, Amfr, Mt3, Mir138-2, Ccl17, Ccdc102a, ENSMUSG00000070111, Ces2g, B3gnt9, Gm5914, Psmb10, Zfp90, Tango6, Gm45900, ENSMUSG00000110625, Zfhx3, Gm38318, Hp, Chst4,
Zfp612, ENSMUSG00000090039, Fcsk, ENSMUSG00000092671, Bcar1, Cfdp1, Gm30052, ENSMUSG00000110592, Gm15655, Cdyl2, Sdr42e1, Mphosph6, ENSMUSG00000074065, Necab2, Atp2c2, Crispld2, Cox4i1, Emc8, Gm27021, ENSMUSG00000098109, Gm37497, Zc3h18, Gm45894, ENSMUSG00000065915, ENSMUSG00000097637,
Vps9d1, Zfp276, Fanca, ENSMUSG00000095723, Abcb10, Cog2, Trim67, Sprtn, Egln1, Tarbp1, Gm26397, Nrp1, Mir1903, Ddi1, Cep126, Gm19324, 1700019J19Rik, ENSMUSG00000111097, Amotl1, ENSMUSG00000111540, ENSMUSG00000111085, Gpr83, Izumo1r, Med17, Bkgd,
Gm22620, Gm24357, Gm23455, Gm48142, ENSMUSG00000111508, Gm50491, Icam4, Icam5, Mir1900, Mir1946b, Epor, Gm25346, Acad8, Thyn1, Zbtb44, ENSMUSG00000097701, ENSMUSG00000099025, Gm37192, ENSMUSG00000066771, Cdon, Fez1, Gm47347, Or8g54, Zfp202, Scn3b,
ENSMUSG00000087047, Gm16095, 1700063D05Rik, Gm48736, Gm36435, Grik4, Arhgef12, ENSMUSG00000110808, Nectin1, Gm20444, Drc12, Abcg4, Dpagt1, Gm47238, ENSMUSG00000110773, Gm48719, Gm47964, Ankk1, Ncam1, 2010007H06Rik, Pou2af3, Gm47854, Arhgap20os, Zc3h12c, Exph5,
Tnfaip8l3, Dmxl2, Mir5710, Fbxo22, Tmem266, Tspan3, ENSMUSG00000097111, Gm47237, Imp3, Gm18996, Cyp11a1, Islr, Neo1, Gm33053, Gm49759, Gm47676, ENSMUSG00000111033, Anp32a, Cln6, Calml4, Pias1, Lctl, Gm24289, Dis3l, Mtfmt,
Rbpms2, Gm23428, ENSMUSG00000074232, BC050972, Gm10646, Gm27255, Mns1, Rfx7, 4930509E16Rik, Ccpg1, Pierce2, Gm48677, Bcl2l10, Bmp5, Gm38254, Gclc, Gm34829, Gsta4, Gm47430, ENSMUSG00000111827, Senp6, Myo6, Htr1b, ENSMUSG00000102882, Hmgn3,
Gm29054, Lca5, Gm2109, Snx14, ENSMUSG00000094263, Gm26082, Plscr2, Gm29139, Gm5370, Gm47168, Mrps22, Pik3cb, Mras, Il20rb, Gm28586, Msl2, Gm37962, Gm37953, Gm47427, Rab6b, Trf, ENSMUSG00000085168, Ackr4, Gm46999, Gm37563,
ENSMUSG00000100346, Gm22720, Mir135a-1, ENSMUSG00000086296, Rpl29, Pcbp4, Gm28959, Gpr62, Manf, ENSMUSG00000090207, Dock3, ENSMUSG00000092963, 6430571L13Rik, Gm9917, Hyal1, Gm38150, Qrich1, P4htm, ENSMUSG00000093067, Ucn2, Nme6, ENSMUSG00000070282, Gm4644, Setd2, Prss43,
Prss46, Lrrc2, Dync1li1, Gm27002, Gm45897, Vill, Acaa1b, Slc22a14, Ccr8, Gm24044, ENSMUSG00000111533, Gm17157, ENSMUSG00000111605, Gm47121, Gm47126, Tmem158, Scp2-ps2, Ccr2, Syp, Prickle3, Gm14703, Kcnd1, Otud5, Slc35a2, Hdac6,
ENSMUSG00000088211, Psmb7-ps2, Slc38a5, Otc, Maoa, Mir221, Mir222, Slc25a43, Gria3, Prr32, Ocrl, Aifm1, Firre, Mbnl3, ENSMUSG00000087365, Pabir2, Rtl8b, Slc9a6, Cd40lg, Slitrk2, Tmem185a, Mtmr1, Hmgb3, Srpk3, L1cam,
Naa10, Vbp1, Gm14748, ENSMUSG00000109459, Spin4, ENSMUSG00000083789, Gm14807, Msn, Gm9051, Stard8, Eda, Zmym3, Cxcr3, ENSMUSG00000084284, Cited1, Gm14858, Phka1, Mir421, Mir374b, Mir374c, ENSMUSG00000099126, Abcb7, Gm7117, Magt1, Fnd3c2,
Gm14857, Lpar4, Brwd3, 2810403D21Rik, Dach2, Gm14927, Gm26406, Armcx4, B230119M05Rik, Nxf2, Tcp11x2, Fam199x, Gm15012, Col4a5, Gm15031, Il13ra2, Vcf2, Pfkfb1, Gnl3l, Tsr2, Gm15161, Ubqln2, Kctd12b, Gja6, Nhs,
Gm15203, Gm15201, Zrsr2, Cltrn, Gm22023, ENSMUSG00000087340, Msl3, G530011O06Rik, Asmt, Kdm5d, ENSMUSG00000101059, Gm28191, Gm28186, Gm28767, ENSMUSG00000102039
